Cell type: Pro-B cell, Bone marrow
Species: Mus musculus
Database: CellMarker 2.0
Papers: LncRNA00492 is required for marginal zone B-cell development. Immunology 2021 (PMID 34435359) | Whole-Transcriptome Profiling and circRNA-miRNA-mRNA Regulatory Networks in B-Cell Development. Frontiers in immunology 2022 (PMID 35386709)
Tissue: Bone marrow
Condition: normal

Marker genes (2):
- Ptprc (protein tyrosine phosphatase receptor type C): reported as B220; experiment (PMID 34435359, 35386709)
- Spn (sialophorin): experiment (PMID 34435359, 35386709)
